microRNA set: fructose 6-phosphate metabolic process
Species: Homo sapiens
Database: miEAA, miRPathDB GO Biological process mature

microRNAs (1):
- hsa-miR-92a-3p
